Organism: Mus musculus
Source: Alliance of Genome Resources curated wild-type expression
Aspect: anatomical structure

Genes expressed here (76):
- Adgre1 (adhesion G protein-coupled receptor E1): (TS28, immunohistochemistry) PMID:9560474
- Adgre5 (adhesion G protein-coupled receptor E5): (TS28, knock-in reporter)
- Adipor2 (adiponectin receptor 2): (TS28, knock-in reporter)
- Aimp1 (aminoacyl tRNA synthetase complex-interacting multifunctional protein 1): (TS28, RNA in situ) PMID:11232242
- Aire (autoimmune regulator): (TS28, RNA in situ) PMID:10925280
- Arf6 (ARF GTPase 6): (TS28, RNA in situ) PMID:21069828; (TS27, RNA in situ) PMID:21069828
- Atp8a1 (ATPase phospholipid transporting 8A1): (TS28, knock-in reporter)
- Axl (AXL receptor tyrosine kinase): (TS28, knock-in reporter)
- Bcl2 (B cell leukemia/lymphoma 2): (TS28, immunohistochemistry) PMID:8360476
- Brd3 (bromodomain containing 3): (TS28, RNA in situ) PMID:20932939; (TS27, RNA in situ) PMID:20932939
- Btg2 (BTG anti-proliferation factor 2): (TS28, RNA in situ) PMID:18195048
- Cd99l2 (CD99 antigen-like 2): (TS28, RNA in situ) PMID:12706889
- Cdkn1b (cyclin dependent kinase inhibitor 1B): (TS28, immunohistochemistry) PMID:11218061
- Cenpu (centromere protein U): (TS28, RNA in situ) PMID:23724000
- Clptm1 (cleft lip and palate associated transmembrane protein 1): (TS28, immunohistochemistry) PMID:7547685
- Crip3 (cysteine-rich protein 3): (TS28, RNA in situ) PMID:20932939
- Epas1 (endothelial PAS domain protein 1): (TS28, RNA in situ) PMID:20932939
- Ets1 (Ets proto-oncogene 1, transcription factor): (TS28, RNA in situ) PMID:20932939
- Etv5 (ets variant 5): (TS28, RNA in situ) PMID:20932939
- Foxf1 (forkhead box F1): (TS28, knock-in reporter) PMID:12711542
- Foxm1 (forkhead box M1): (TS28, RNA in situ) PMID:20932939
- Foxn4 (forkhead box N4): (TS28, RNA in situ) PMID:20932939; (TS27, RNA in situ) PMID:20932939
- Fxn (frataxin): (TS28, RNA in situ) PMID:9241270
- Grb2 (growth factor receptor bound protein 2): (TS27, RNA in situ) PMID:7689150
- Gsk3b (glycogen synthase kinase 3 beta): (TS28, knock-in reporter)
- Hmgb1 (high mobility group box 1): (TS27, RNA in situ) PMID:20932939; (TS28, RNA in situ) PMID:20932939
- Hmgb2 (high mobility group box 2): (TS28, RNA in situ) PMID:20932939; (TS27, RNA in situ) PMID:20932939
- Hoxa9 (homeobox A9): (TS27, RNA in situ) PMID:20932939
- Ihh (Indian hedgehog): (TS28, immunohistochemistry) PMID:10981962
- Il7 (interleukin 7): (TS28, knock-in reporter) PMID:22786774
- Irf8 (interferon regulatory factor 8): (TS28, RNA in situ) PMID:20932939
- Itga4 (integrin alpha 4): (TS28, immunohistochemistry) PMID:7526952
- Jag1 (jagged 1): (TS28, immunohistochemistry) PMID:15882997
- Kcnh5 (potassium voltage-gated channel, subfamily H (eag-related), member 5): (TS28, knock-in reporter)
- Krt8 (keratin 8): (TS28, immunohistochemistry) PMID:17683113; (TS28, immunohistochemistry) PMID:20932939
- Lats2 (large tumor suppressor 2): (TS28, knock-in reporter)
- Limk2 (LIM domain kinase 2): (TS28, immunohistochemistry) PMID:16399995
- Lipa (lipase A, lysosomal acid type): (TS28, RNA in situ) PMID:8725147
- Lmo1 (LIM domain only 1): (TS27, RNA in situ) PMID:20932939; (TS28, RNA in situ) PMID:20932939
- Lmo4 (LIM domain only 4): (TS28, knock-in reporter) PMID:15805422; (TS28, immunohistochemistry) PMID:15805422
- Lta (lymphotoxin A): (TS28, RNA in situ) PMID:7846035
- Ltb (lymphotoxin B): (TS28, RNA in situ) PMID:7846035
- Mapkapk2 (MAP kinase-activated protein kinase 2): (TS28, knock-in reporter)
- Med1 (mediator complex subunit 1): (TS28, RNA in situ) PMID:9325263
- Meis2 (Meis homeobox 2): (TS27, RNA in situ) PMID:20932939; (TS28, RNA in situ) PMID:20932939
- Meox2 (mesenchyme homeobox 2): (TS28, RNA in situ) PMID:20932939
- Mpzl2 (myelin protein zero-like 2): (TS28, immunohistochemistry) PMID:17362876
- Mrc1 (mannose receptor, C type 1): (TS28, immunohistochemistry) PMID:9560474
- Mxd3 (Max dimerization protein 3): (TS28, RNA in situ) PMID:9519870
- Mxd4 (Max dimerization protein 4): (TS28, RNA in situ) PMID:9519870
- Mxi1 (MAX interactor 1, dimerization protein): (TS28, RNA in situ) PMID:9519870
- Myc (Myc proto-oncogene, bHLH transcription factor): (TS28, RNA in situ) PMID:9519870
- Parp1 (poly (ADP-ribose) polymerase family, member 1): (TS28, RNA in situ) PMID:18069692
- Pbx3 (pre B cell leukemia homeobox 3): (TS28, RNA in situ) PMID:20932939; (TS27, RNA in situ) PMID:20932939
- Pde2a (phosphodiesterase 2A, cGMP-stimulated): (TS28, immunohistochemistry) PMID:19506089
- Pno1 (partner of NOB1 homolog): (TS28, RNA in situ) PMID:23029399; (TS27, RNA in situ) PMID:23029399
- Ppm1g (protein phosphatase 1G (formerly 2C), magnesium-dependent, gamma isoform): (TS28, knock-in reporter)
- Ran (RAN, member RAS oncogene family): (TS28, RNA in situ) PMID:20028981
- Rnaseh2a (ribonuclease H2, large subunit): (TS28, immunohistochemistry) PMID:22579044
- Rnaseh2b (ribonuclease H2, subunit B): (TS28, immunohistochemistry) PMID:22579044
- Rnaseh2c (ribonuclease H2, subunit C): (TS28, immunohistochemistry) PMID:22579044
- Rorc (RAR-related orphan receptor gamma): (TS28, RNA in situ) PMID:20932939; (TS27, RNA in situ) PMID:20932939
- Rrp15 (ribosomal RNA processing 15 homolog): (TS28, RNA in situ) PMID:17163456
- Rtn1 (reticulon 1): (TS28, immunohistochemistry) PMID:33542915
- Runx1 (runt related transcription factor 1): (TS28, RNA in situ) PMID:7862157
- Sema5a (sema domain, seven thrombospondin repeats (type 1 and type 1-like), transmembrane domain (TM) and short cytoplasmic domain, (semaphorin) 5A): (TS28, knock-in reporter)
- Slc40a1 (solute carrier family 40 (iron-regulated transporter), member 1): (TS28, knock-in reporter)
- Slc46a2 (solute carrier family 46, member 2): (TS27, knock-in reporter) PMID:18684012; (TS28, immunohistochemistry) PMID:10706709; 1 more
- Stk17b (serine/threonine kinase 17b (apoptosis-inducing)): (TS28, RNA in situ) PMID:16517594
- Tal1 (T cell acute lymphocytic leukemia 1): (TS28, immunohistochemistry) PMID:8118024
- Tgfbr1 (transforming growth factor, beta receptor I): (TS28, knock-in reporter)
- Tomm6 (translocase of outer mitochondrial membrane 6): (TS28, RNA in situ) PMID:20932939
- Vcam1 (vascular cell adhesion molecule 1): (TS28, immunohistochemistry) PMID:7526952
- Wdr12 (WD repeat domain 12): (TS28, RNA in situ) PMID:11827460
- Zap70 (zeta-chain (TCR) associated protein kinase): (TS27, RNA in situ) PMID:7553892
- Znhit2 (zinc finger, HIT domain containing 2): (TS28, RNA in situ) PMID:10602999

Further genes annotated to more specific terms (6):
Aff4, Enpep, Tbata, Foxn1, Psmb11, Shh

Structure: thymus cortex
Identifier: EMAPA:35863
Parent terms: part of thymus
Child terms with annotated genes: thymus cortex epithelium (7)
